Disease: Naxos disease
Species: Rattus norvegicus
Database: Rat Genome Database disease ontology annotations
Description: A nonepidermolytic palmoplantar keratoderma that is characterized by palmoplantar keratoderma, woolly hair and arrhythmogenic right ventricular cardiomyopathy and that has material basis in homozygous mutation in the plakoglobin gene on chromosome 17q21.
Identifier: DOID:0080551
Synonyms: arrhythmogenic right ventricular cardiomyopathy with skin, hair, and nail abnormalities; keratosis palmoplantaris with arrhythmogenic cardiomyopathy; Mal de Naxos; NXD; palmoplantar keratoderma with arrhythmogenic right ventricular cardiomyopathy and woolly hair; woolly hair, palmoplantar keratoderma, and cardiac abnormalities
Parent terms: is a nonepidermolytic palmoplantar keratoderma; is a arrhythmogenic right ventricular cardiomyopathy; is a hair disease
Child terms with annotated genes: Carvajal syndrome (2)
Evidence codes: ISO sequence orthology

Genes annotated directly (1):
- Jup (junction plakoglobin): ISO from CTD; ISO from OMIM; ISO from ClinVar PMID:10902626

Further genes annotated to more specific terms (2):
- Dsp (desmoplakin)
- Snrnp48 (small nuclear ribonucleoprotein U11/U12 subunit 48)
